intrahepatic cholestasis
Xenopus tropicalis, Alliance of Genome Resources disease annotations

A cholestasis characterized by impairment of the bile flow caused by obstruction located in liver.

Identifier: DOID:1852
Synonyms: intrahepatic bile duct obstruction; Intrahepatic Biliary Stases; Intrahepatic Biliary Stasis; intrahepatic cholestases; neonatal intrahepatic cholestasis
Parent terms: is a cholestasis; is a liver disease
Child terms with annotated genes: progressive familial intrahepatic cholestasis (12); intrahepatic cholestasis of pregnancy (4); benign recurrent intrahepatic cholestasis (2); congenital bile acid synthesis defect 4 (1); primary biliary cholangitis (94); Alagille syndrome (2)
Evidence codes: IEA electronic annotation

Associated genes (16):
- cxcl2 (C-X-C motif chemokine ligand 2): marker via orthology, IEA based on CXCL8 (Hsa)
- slc25a13 (solute carrier family 25 member 13): implicated via orthology, IEA based on AGC1 (Sce)
- cxcl8a.2 (C-X-C motif chemokine ligand 8a gene 2): marker via orthology, IEA based on CXCL8 (Hsa), Cxcl2 (Rno)
- atp8b1 (ATPase phospholipid transporting 8B1): implicated via orthology, IEA based on Atp8b1 (Mmu); IEA based on ATP8B1 (Hsa)
- nr1h4 (nuclear receptor subfamily 1 group H member 4): implicated via orthology, IEA based on Nr1h4 (Rno)
- slc25a12 (solute carrier family 25 member 12): implicated via orthology, IEA based on AGC1 (Sce)
- slc25a18 (solute carrier family 25 member 18): implicated via orthology, IEA based on AGC1 (Sce)
- cxcl8a (C-X-C motif chemokine ligand 8a gene 1): marker via orthology, IEA based on CXCL8 (Hsa)
- ltc4s.2 (leukotriene C4 synthase, gene 2): marker via orthology, IEA based on Ltc4s (Rno)
- ltc4s (leukotriene C4 synthase, gene 1): marker via orthology, IEA based on Ltc4s (Rno)
- abcb11.2 (ATP binding cassette subfamily B member 11, gene 2): implicated via orthology, IEA based on ABCB11 (Hsa)
- nr0b2 (nuclear receptor subfamily 0 group B member 2): marker via orthology, IEA based on Nr0b2 (Rno)
- hsd3b7 (hydroxy-delta-5-steroid dehydrogenase, 3 beta- and steroid delta-isomerase 7): implicated via orthology, IEA based on HSD3B7 (Hsa)
- slc22a2 (solute carrier family 22 (organic cation transporter), member 2): marker via orthology, IEA based on Slc22a1 (Rno), Slc22a2 (Rno)
- cxcl8b.2 (C-X-C motif chemokine ligand 8b gene 2): marker via orthology, IEA based on CXCL8 (Hsa), Cxcl2 (Rno)
- entpd1 (ectonucleoside triphosphate diphosphohydrolase 1): marker via orthology, IEA based on Entpd1 (Rno)

Further genes annotated to more specific terms (104):
- LOC100498375 (mucin-2)
- stat4 (signal transducer and activator of transcription 4)
- il12rb1 (interleukin 12 receptor subunit beta 1)
- abca1 (ATP binding cassette subfamily A member 1)
- il18 (interleukin 18 gene 1)
- LOC100494903 (intercellular adhesion molecule 5)
- LOC100496716 (interleukin-18)
- tnf (tumor necrosis factor)
- foxp3 (forkhead box P3)
- LOC100485405 (mucin-2)
- nup62 (nucleoporin 62kDa)
- LOC100497756 (mucin-2)
- ren (renin)
- alpi (alkaline phosphatase, intestinal, gene 1)
- mmp9.2 (matrix metallopeptidase 9 gene 2)
- ctla4 (cytotoxic T-lymphocyte associated protein 4)
- rela (RELA proto-oncogene, NF-kB subunit)
- agt (angiotensinogen)
- zc3h12a (zinc finger CCCH-type containing 12A)
- myo5b (myosin VB)
- alpl (alkaline phosphatase, liver/bone/kidney)
- mhc2-daa (major histocompatibility complex, class II, DA alpha)
- notch2 (notch 2)
- dnase1l2 (deoxyribonuclease I-like 2)
- vegfb (vascular endothelial growth factor B)
- ca2 (carbonic anhydrase 2)
- slc51a (solute carrier family 51 member A)
- il10ra (interleukin 10 receptor subunit alpha)
- cpeb1 (cytoplasmic polyadenylation element binding protein 1)
- zfyve19 (zinc finger FYVE domain containing 19)
- LOC100485356 (mucin-2)
- mas1l (MAS1 proto-oncogene like, G protein-coupled receptor)
- il1b (interleukin 1 beta)
- gch1 (GTP cyclohydrolase 1)
- cdkn1a (cyclin-dependent kinase inhibitor 1A)
- mmp2 (matrix metallopeptidase 2)
- LOC105946938 (interleukin-1 beta-like)
- il10 (interleukin 10)
- ccl5 (chemokine (C-C motif) ligand 5)
- krt18 (keratin 18, type I, gene 1)
- rock2 (Rho-associated, coiled-coil containing protein kinase 2)
- LOC100489735 (matrix metalloproteinase-18)
- nos2 (nitric oxide synthase 2)
- cd14 (CD14 molecule)
- cd68 (CD68 molecule)
- LOC100494747 (mucin-2)
- map3k14 (mitogen-activated protein kinase kinase kinase 14)
- msn (moesin)
- usp53 (ubiquitin specific peptidase 53)
- alpi.2 (alkaline phosphatase, intestinal, gene 2)
- tm7sf2 (transmembrane 7 superfamily member 2)
- il6 (interleukin 6)
- amacr (alpha-methylacyl-CoA racemase)
- ppargc1a (PPARG coactivator 1 alpha)
- abcc2 (ATP binding cassette subfamily C member 2)
- slco1a2 (solute carrier organic anion transporter family member 1A2)
- hmox1 (heme oxygenase 1)
- nos3 (nitric oxide synthase 3)
- nr3c1 (nuclear receptor subfamily 3 group C member 1)
- atp10a (ATPase, class V, type 10A)
- vps33b (vacuolar protein sorting 33 homolog B)
- slco1c1 (solute carrier organic anion transporter family member 1C1)
- LOC100494743 (intercellular adhesion molecule 5)
- rps6kb1 (ribosomal protein S6 kinase B1)
- entpd2 (ectonucleoside triphosphate diphosphohydrolase 2)
- rhoc (ras homolog family member C)
- ace2 (angiotensin converting enzyme 2)
- LOC100491547 (matrix metalloproteinase-18)
- LOC100487834 (aquaporin-4)
- vdr (vitamin D receptor)
- vegfa (vascular endothelial growth factor A)
- LOC100498223 (mucin-2)
- ca1 (carbonic anhydrase I)
- hdac3 (histone deacetylase 3)
- mas1 (MAS1 proto-oncogene, G protein-coupled receptor)
- LOC100492329 (mucin-2)
- sod2 (superoxide dismutase 2)
- hamp (hepcidin 1)
- ace (angiotensin I converting enzyme)
- mmp13l (matrix metallopeptidase 13 (collagenase 3) like)
- lep (leptin)
- LOC100490280 (mucin-2)
- lbr (lamin B receptor)
- tjp2 (tight junction protein 2)
- LOC100491214 (matrix metalloproteinase-18)
- aqp4 (aquaporin 4)
- utp4 (UTP4 small subunit processome component)
- cpeb4 (cytoplasmic polyadenylation element binding protein 4)
- ifng (interferon gamma)
- rhoa.2 (ras homolog gene family, member A, gene 2)
- lepr (leptin receptor)
- fas (Fas cell surface death receptor)
- jak2 (Janus kinase 2 (a protein tyrosine kinase))
- pde5a (phosphodiesterase 5A)
- pskh1 (protein serine kinase H1)
- jag1 (jagged 1)
- hhip (hedgehog interacting protein)
- col1a1 (collagen, type I, alpha 1)
- LOC100485197 (mucin-2)
- tlr9 (toll like receptor 9)
- ccn2 (cellular communication network factor 2)
- sema7a (semaphorin 7A (John Milton Hagen blood group))
- dag1 (dystroglycan 1)
- muc2 (mucin 2, oligomeric mucus/gel-forming)
